# swimming

Organism: Rattus norvegicus
Source: Gene Ontology annotations
Aspect: biological process
Evidence codes: ISO sequence orthology

Self-propelled movement of an organism from one location to another through water, often by means of active fin movement.

Genes annotated directly (1):
- Ep300 (EP300 lysine acetyltransferase): involved in, ISO

Identifier: GO:0036268
Parent terms: is a locomotion
